Organism: Homo sapiens
Source: miEAA, miRTarBase mature

microRNAs (5):
hsa-miR-148b-3p, hsa-miR-373-3p, hsa-miR-218-5p, hsa-miR-148a-3p, hsa-miR-181a-5p

microRNA set: TMEM14A
